Organism: Caenorhabditis elegans
Source: WormEnrichr library Anatomic Associations WormBase 2018
Set type: genes associated with an anatomical structure

Genes (58):
plx-1 unc-73 ceh-2 itr-1 dab-1 mig-2 rcan-1 sur-2 cht-3 baz-2 nas-37 grl-15 sel-2 pop-1 lin-36 best-13 src-1 let-60 cdh-3 grl-4 ins-4 rfl-1 par-3 grd-5 rabi-1
cdf-1 smp-1 grl-10 mab-5 egl-18 lin-25 egl-26 nhr-67 egl-17 hda-1 mab-20 alx-1 dpy-31 csk-1 F44B9.5 eor-1 nid-1 sqv-7 gpb-1 daf-12 evl-20 mrp-1 sqv-1 let-413 lin-11
sax-7 sca-1 eor-2 nck-1 ins-7 dre-1 dhs-31 vang-1

Set: vulB1(WBbt:0006763)
